Organism: Mus musculus
Source: Enrichr library Tabula Muris
Set type: marker genes of a cell type
Resource: https://tabula-muris.ds.czbiohub.org/

Genes (90):
Adam28, Ager, Ap1m2, Aqp5, Atp1b1, Bcam, C2cd4b, Casz1, Cdcp1, Cdh1, Cdh16, Celsr1, Cgn, Chchd10, Cited4, Cldn3, Cldn4, Cldn7, Cldn8, Clic3, Defb1, Dio1, Dsp, Elf3, Epcam,
Esrp1, Fam110c, Fmo3, Foxa1, Foxe1, Gabrp, Gjb1, Gpx2, Grhl2, Gsta3, Gsta4, Irf6, Iyd, Kcnh3, Kcnj16, Krt18, Krt19, Krt23, Krt7, Krt8, Lama5, Lrrc26, Lypd2, Mal2, Marveld3,
Myh14, Myo5b, Myo5c, Nkx2-1, Npy, Ocln, Parm1, Pax8, Prss8, Ptprz1, Rab25, Rassf7, Reg3g, S100a14, Sack1h, Scgb3a2, Scnn1a, Sec14l3, Serinc2, Sfn, Sftpd, Slc16a11, Slc4a5, Sox2, Sox21,
Spint1, Spint2, St14, Stard10, Tacstd2, Tfcp2l1, Tmprss13, Tmprss2, Tpo, Tspan1, Tspan15, Upk1b, Wfdc2, Wnt4, Wwc1

Set: Epithelial Cell Trachea CL:0000066
